KAT2A (lysine acetyltransferase 2A)
Homo sapiens, TransmiR v3, ChIP-seq

Level 1: binding at a predicted promoter (83):
- hsa-mir-10394
- hsa-mir-10396b
- hsa-mir-10401
- hsa-mir-10526
- hsa-mir-106b
- hsa-mir-1183
- hsa-mir-12119
- hsa-mir-12136
- hsa-mir-1225
- hsa-mir-125b-1
- hsa-mir-1296
- hsa-mir-1538
- hsa-mir-181c
- hsa-mir-181d
- hsa-mir-25
- hsa-mir-3143
- hsa-mir-3159
- hsa-mir-3166
- hsa-mir-3178
- hsa-mir-3180-1
- hsa-mir-3180-2
- hsa-mir-3180-3
- hsa-mir-3180-5
- hsa-mir-3193
- hsa-mir-33b
- hsa-mir-3605
- hsa-mir-3648-1
- hsa-mir-365b
- hsa-mir-3660
- hsa-mir-3661
- hsa-mir-3917
- hsa-mir-3926-2
- hsa-mir-424
- hsa-mir-4280
- hsa-mir-4292
- hsa-mir-4465
- hsa-mir-450a-1
- hsa-mir-450a-2
- hsa-mir-450b
- hsa-mir-4521
- hsa-mir-4530
- hsa-mir-4638
- hsa-mir-4655
- hsa-mir-4660
- hsa-mir-4667
- hsa-mir-4704
- hsa-mir-4725
- hsa-mir-4737
- hsa-mir-4738
- hsa-mir-4751
- hsa-mir-4753
- hsa-mir-4754
- hsa-mir-4755
- hsa-mir-4793
- hsa-mir-4803
- hsa-mir-486-1
- hsa-mir-503
- hsa-mir-5087
- hsa-mir-5194
- hsa-mir-542
- hsa-mir-548u
- hsa-mir-6071
- hsa-mir-639
- hsa-mir-6511a-2
- hsa-mir-661
- hsa-mir-6724-1
- hsa-mir-6724-2
- hsa-mir-6724-3
- hsa-mir-6724-4
- hsa-mir-6728
- hsa-mir-6730
- hsa-mir-6738
- hsa-mir-6755
- hsa-mir-6770-2
- hsa-mir-6773
- hsa-mir-6777
- hsa-mir-6810
- hsa-mir-6843
- hsa-mir-6883
- hsa-mir-92b
- hsa-mir-93
- hsa-mir-9903
- hsa-mir-9986

Level 2: binding at a promoter supported by high-throughput data (104):
hsa-mir-3134, hsa-mir-4482, hsa-mir-6806, hsa-mir-664b, hsa-mir-5585, hsa-mir-3655, hsa-mir-30b, hsa-mir-30d, hsa-mir-3153, hsa-mir-761, hsa-mir-6802, hsa-mir-6847, hsa-mir-4485, hsa-mir-6844, hsa-mir-6748, hsa-mir-1248, hsa-mir-6770-3, hsa-mir-6836, hsa-mir-6875, hsa-mir-6884, hsa-mir-580, hsa-mir-4745, hsa-mir-940, hsa-mir-21, hsa-mir-6768,
hsa-mir-3909, hsa-mir-6511a-1, hsa-mir-6770-1, hsa-mir-30e, hsa-mir-4470, hsa-mir-553, hsa-mir-1304, hsa-mir-100, hsa-mir-4307, hsa-mir-1256, hsa-mir-933, hsa-mir-4642, hsa-mir-1303, hsa-let-7f-2, hsa-mir-647, hsa-mir-6819, hsa-mir-4749, hsa-mir-3654, hsa-mir-3651, hsa-mir-3122, hsa-mir-8055, hsa-mir-6511b-1, hsa-mir-6803, hsa-mir-6824, hsa-mir-1539,
hsa-mir-4781, hsa-mir-1914, hsa-mir-6747, hsa-mir-4512, hsa-mir-3912, hsa-mir-3652, hsa-mir-6804, hsa-mir-99a, hsa-mir-6766, hsa-mir-125b-2, hsa-mir-548d-1, hsa-mir-4769, hsa-mir-597, hsa-mir-6831, hsa-mir-324, hsa-mir-320a, hsa-mir-378d-2, hsa-mir-6780b, hsa-mir-6785, hsa-mir-6514, hsa-mir-186, hsa-mir-877, hsa-mir-5706, hsa-mir-1307, hsa-mir-7705,
hsa-mir-3650, hsa-mir-4461, hsa-mir-614, hsa-mir-3677, hsa-mir-6852, hsa-mir-98, hsa-mir-937, hsa-mir-1289-1, hsa-mir-638, hsa-mir-1322, hsa-mir-6853, hsa-mir-3610, hsa-mir-4748, hsa-mir-5695, hsa-mir-6807, hsa-mir-2277, hsa-mir-6823, hsa-let-7c, hsa-mir-6848, hsa-let-7a-2, hsa-mir-3662, hsa-mir-6719, hsa-mir-4659a, hsa-mir-103a-2, hsa-mir-6793,
hsa-mir-1255b-2, hsa-mir-6759, hsa-mir-30c-1, hsa-mir-1278
